Set: PMC6332659 F3
Species: Homo sapiens
Database: Enrichr library PFOCR Pathways 2023
Study: PMC6332659
Set type: genes read from a pathway figure of a published paper
Resource: https://pfocr.wikipathways.org/

Genes (93):
- H2-Q10
- GM7030
- BAD (BCL2 associated agonist of cell death)
- GZMA (granzyme A)
- HLA-A (major histocompatibility complex, class I, A)
- H2-Q6
- TIMP1 (TIMP metallopeptidase inhibitor 1)
- ZAP70 (zeta chain of T cell receptor associated protein kinase 70)
- CD48 (CD48 molecule)
- H2-D1
- GM10499
- F2R (coagulation factor II thrombin receptor)
- MCL1 (MCL1 apoptosis regulator, BCL2 family member)
- MYC (MYC proto-oncogene, bHLH transcription factor)
- CD3E (CD3 epsilon subunit of T-cell receptor complex)
- GAB1 (GRB2 associated binding protein 1)
- LTB (lymphotoxin beta)
- HSDL1 (hydroxysteroid dehydrogenase like 1)
- TNFSF10 (TNF superfamily member 10)
- CLTB (clathrin light chain B)
- IL15 (interleukin 15)
- ITGAX (integrin subunit alpha X)
- YBX1 (Y-box binding protein 1)
- LYN (LYN proto-oncogene, Src family tyrosine kinase)
- GM11127
- GNL3 (G protein nucleolar 3)
- IKZF1 (IKAROS family zinc finger 1)
- CYCS (cytochrome c, somatic)
- PSME1 (proteasome activator subunit 1)
- CTSH (cathepsin H)
- TNFRSF25 (TNF receptor superfamily member 25)
- CBL (Cbl proto-oncogene)
- HLA-E (major histocompatibility complex, class I, E)
- GM8909
- SRGN (serglycin)
- CXCL9 (C-X-C motif chemokine ligand 9)
- H2-K1
- TNFAIP3 (TNF alpha induced protein 3)
- CD74 (CD74 molecule)
- CD247 (CD247 molecule)
- CD6 (CD6 molecule)
- VEGFA (vascular endothelial growth factor A)
- H2-Q7
- TNFRSF14 (TNF receptor superfamily member 14)
- GRB2 (growth factor receptor bound protein 2)
- CHUK (component of inhibitor of nuclear factor kappa B kinase complex)
- CXCL6 (C-X-C motif chemokine ligand 6)
- BBS4 (Bardet-Biedl syndrome 4)
- BIRC3 (baculoviral IAP repeat containing 3)
- NFKBIA (NFKB inhibitor alpha)
- LGMN (legumain)
- H2-M3
- XCL2 (X-C motif chemokine ligand 2)
- TRAF1 (TNF receptor associated factor 1)
- H2-BL
- CD27 (CD27 molecule)
- ACTB (actin beta)
- HLA-DQB1 (major histocompatibility complex, class II, DQ beta 1)
- CXCL5 (C-X-C motif chemokine ligand 5)
- CCL18 (C-C motif chemokine ligand 18)
- REL (REL proto-oncogene, NF-kB subunit)
- TECR (trans-2,3-enoyl-CoA reductase)
- IL1B (interleukin 1 beta)
- THYN1 (thymocyte nuclear protein 1)
- H2-T23
- H2-T-PS
- HLA-G (major histocompatibility complex, class I, G)
- ITGAL (integrin subunit alpha L)
- CSF1R (colony stimulating factor 1 receptor)
- STAT2 (signal transducer and activator of transcription 2)
- VIM (vimentin)
- FAS (Fas cell surface death receptor)
- NFKB2 (nuclear factor kappa B subunit 2)
- H2-Q1
- HLA-F (major histocompatibility complex, class I, F)
- CYBB (cytochrome b-245 beta chain)
- HLA-C (major histocompatibility complex, class I, C)
- IL10RA (interleukin 10 receptor subunit alpha)
- HLA-DRB1 (major histocompatibility complex, class II, DR beta 1)
- TAPBP (TAP binding protein)
- LCK (LCK proto-oncogene, Src family tyrosine kinase)
- SELPLG (selectin P ligand)
- CD81 (CD81 molecule)
- H2-Q4
- CD14 (CD14 molecule)
- C2 (complement C2)
- H2-AB1
- H2-Q2
- PLEKHO2 (pleckstrin homology domain containing O2)
- CTSS (cathepsin S)
- C3 (complement C3)
- EGFR (epidermal growth factor receptor)
- IL18 (interleukin 18)
